Organism: Mus musculus
Source: Alliance of Genome Resources disease annotations
Evidence codes: IEA electronic annotation

Associated genes (1):
- Abcc9 (ATP-binding cassette, sub-family C member 9): implicated via orthology, IEA based on ABCC9 (Hsa)

Disease: dilated cardiomyopathy 1O
A dilated cardiomyopathy that has material basis in mutation in the ABCC9 gene on chromosome 12p12.1.
Identifier: DOID:0110451
Synonyms: CMD1O; dilated cardiomyopathy with ventricular tachycardia
Parent terms: is a monogenic disease; is a dilated cardiomyopathy
